Organism: Homo sapiens
Source: DGIdb

Targets (12):
- ALDH1A1 (aldehyde dehydrogenase 1 family member A1): DTC
- APEX1 (apurinic/apyrimidinic endodeoxyribonuclease 1): DTC
- EHMT2 (euchromatic histone lysine methyltransferase 2): DTC
- EYA2 (EYA transcriptional coactivator and phosphatase 2): DTC
- FEN1 (flap structure-specific endonuclease 1): DTC
- HPGD (15-hydroxyprostaglandin dehydrogenase): DTC
- KDM4E (lysine demethylase 4E): DTC
- POLI (DNA polymerase iota): DTC
- POLK (DNA polymerase kappa): DTC
- RECQL (RecQ like helicase): DTC
- RORC (RAR related orphan receptor C): DTC
- TDP1 (tyrosyl-DNA phosphodiesterase 1): DTC

Compound: CARMINE
